# regulation of extracellular matrix assembly

Organism: Danio rerio
Source: Gene Ontology annotations
Aspect: biological process
Evidence codes: IMP mutant phenotype

Any process that modulates the frequency, rate or extent of extracellular matrix assembly.

Genes annotated directly (1):
- adamtsl4 (ADAMTS like 4): acts upstream of or within, IMP PMID:40784650

Further genes annotated to more specific terms (1):
cemip2

Identifier: GO:1901201
Parent terms: is a regulation of cellular component biogenesis; is a regulation of extracellular matrix organization
Regulates: regulates extracellular matrix assembly
Child terms with annotated genes: positive regulation of extracellular matrix assembly (1)
